Organism: Homo sapiens
Source: Enrichr library ARCHS4 Tissues
Set type: genes most highly and specifically expressed in a cell line or tissue across uniformly processed public RNA-seq samples
Resource: http://amp.pharm.mssm.edu/archs4

Genes (2316):
A1BG, A1CF, AACS, AARD, ABCA13, ABCA5, ABCA9, ABCB5, ABCC8, ABCC9, ABHD1, ABHD15, ABHD18, ABLIM1, ACACB, ACAT1, ACBD7, ACER1, ACLY, ACOT11, ACOT13, ACOXL, ACSL6, ACTG1P9, ACTR10,
ACTR3C, ACVR1C, ADAM29, ADAM32, ADAM3A, ADAM5, ADAMTS4, ADAMTSL2, ADAMTSL3, ADCY1, ADCY2, ADCYAP1, ADGRD2, ADGRF1, ADGRG1, ADGRG2, ADH4, ADRA1A, AEBP2, AFG2A, AFMID, AGBL4, AGBL5, AGO3, AGT,
AGXT, AHI1, AICDA, AIG1, AIPL1, AK7, AK9, AKAIN1, AKAP5, AKAP9, AKR1B10, AKR1B10P2, AKR1B15, ALCAM, ALDH1A1, ALG11, ALG14, AMBP, AMER3, AMFR, AMN1, AMY2A, ANAPC13, ANAPC16, ANGPT2,
ANKH, ANKRD12, ANKRD30B, ANKRD36BP2, ANKRD40, ANKRD62, ANKS1B, ANKS4B, ANO5, ANP32E, ANXA4, ANXA5, ANXA7, AP1M2, AP1S3, AP3B2, AP4S1, AP5S1, APIP, APLP1, APOC1P1, APOH, APOL2, APOOL, ARFGEF3,
ARHGAP1, ARHGAP28, ARHGAP42P5, ARHGAP5, ARHGEF26, ARID1B, ARID4A, ARID5B, ARIH2OS, ARL1, ARL2, ARL3, ARPC4, ARPIN, ARSG, ARX, ASAH1, ASB11, ASB18, ASB3, ASGR1, ASPA, ASPH, ASTN2, ASXL3,
ATAD3C, ATCAY, ATG10, ATP10B, ATP1A4, ATP1B1, ATP1B4, ATP5F1E, ATP5F1EP2, ATP5IF1, ATP5ME, ATP5MG, ATP5MK, ATP5PF, ATP6AP2, ATP6V0A1, ATP6V0B, ATP6V0D2, ATP6V0E1, ATP6V1D, ATP6V1E1, ATP6V1G1, ATP9A, ATRAID, ATRNL1,
ATXN2, B2M, B3GALT5, B9D1, BACE1, BAIAP3, BAZ2B, BBIP1, BCAM, BCAS4, BCDIN3D, BCL10, BCL2L14, BCL2L15, BEND2, BEND7, BEX1, BEX2, BEX3, BEX4, BEX5, BLOC1S6, BMP5, BMPR1A, BMPR1B,
BMS1P11, BMS1P12, BMS1P16, BMS1P9, BNIP3, BNIP3P1, BNIP3P28, BNIP3P37, BOLA3, BPNT1, BRI3BP, BROX, BRS3, BSCL2, BSND, BTBD3, BTBD7P1, BTBD9, BTG2, C1D, C1orf116, C1QTNF9, C2CD4A, C2CD4B, C2orf92,
C4BPB, C5AR2, CA13, CA14, CA5A, CA5B, CA6, CABP4, CABP7, CACNA1A, CACNA1D, CACNA2D1, CACNB2, CACNB4, CACNG8, CACUL1, CADM1, CADPS, CAGE1, CALCOCO2, CALM1, CALM2, CAMK2B, CAMK2D, CAMK2N1,
CAPN12, CAPZA1, CARD14, CASP16P, CASR, CATIP, CATSPER2, CATSPERG, CBFA2T2, CBR4, CBX6, CCBE1, CCDC122, CCDC144A, CCDC144BP, CCDC150, CCDC158, CCDC169, CCDC170, CCDC175, CCDC180, CCDC186, CCDC30, CCDC38, CCL16,
CCL22, CCL28, CCNB3P1, CCNC, CCPG1, CCR4, CD200, CD300LG, CD46, CD59, CD63, CD99, CDC20B, CDC42BPA, CDC42EP3, CDC42SE2, CDC50B, CDCP1, CDH1, CDH10, CDH12, CDH17, CDH18, CDH6, CDH7,
CDHR4, CDK5R2, CDKL5, CDKN1C, CDS2, CEACAM1, CEACAM22P, CEACAM7, CEACAM8, CEBPZOS, CELA2A, CELA3A, CELA3B, CELF3, CELF4, CENATAC, CEP112, CEP126, CEP41, CEP76, CFAP221, CFAP251, CFAP263, CFAP36, CFAP54,
CFAP65, CFAP69, CFAP73, CFAP74, CFAP92, CFC1, CFC1B, CFI, CGRRF1, CHAF1B, CHCHD5, CHDH, CHGA, CHGB, CHMP3, CHMP4C, CHRNB4, CHST6, CHST9, CHURC1, CHURC1-FNTB, CIBAR1P2, CIMIP2A, CISD1, CKMT1A,
CKMT1B, CLCN3, CLDN11, CLDN12, CLDN4, CLDN7, CLGN, CLLU1, CLN5, CLNK, CLPS, CLTRN, CLU, CLVS1, CMBL, CMC2, CMTM8, CNBD2, CNDP1, CNEP1R1, CNKSR3, CNNM1, CNNM2, CNOT7, CNOT9,
CNP, CNPY2, CNR2, CNTN1, CNTN4, CNTN5, COA3, COBLL1, COL27A1, COLEC12, COPZ1, COQ10B, CORIN, COX11, COX14, COX16, COX17, COX18, COX6A1, COX6B2, COX6C, COX7A1, COX7A2, COX7A2L, COX7B,
COX8A, CPA1, CPA2, CPA4, CPB1, CPE, CPEB1, CPEB4, CPLX2, CPM, CPNE3, CPNE4, CPNE8, CPQ, CPT1C, CRB1, CREB3L2, CREG2, CRH, CRIP2, CRP, CRPPA, CRX, CRYBA2, CRYBB2P1,
CRYZ, CSF2RA, CSMD3, CSNK1A1, CSPG4P12, CSRNP3, CST3, CSTB, CSTL1, CTAGE1, CTAGE11P, CTBP1, CTBS, CTCFL, CTNNB1, CTRB1, CTRB2, CTRC, CTSL, CTTN, CUTA, CX3CL1, CXXC4, CYB5A, CYB5R5,
CYP17A1, CYP1A2, CYP20A1, CYP27C1, CYP2B7P, CYP3A43, CYP3A5, CYP46A1, CYP4B1, CYP4F11, CYP4F3, CYP4F62P, CYP4F8, CYP4V2, CYP51A1, CYP8B1, CYSLTR1, CYSTM1, DAAM1, DACH1, DACT3, DAD1, DAND5, DAPK2, DBI,
DBT, DCAKD, DCBLD1, DCDC1, DCDC2, DCX, DDC, DDIT3, DDR1, DDX25, DDX50P1, DENND2C, DEPDC4, DEUP1, DFFA, DFFB, DGKB, DHODH, DHRS2, DIRAS2, DIRAS3, DISP2, DLEU1, DLK1, DMAC2L,
DMBT1L1, DMBX1, DMC1, DMKN, DNAAF1, DNAH14, DNAH5, DNAH7, DNAJB14, DNAJC12, DNAJC16, DNAJC22, DNAJC24, DNAJC3, DNAL1, DNASE2, DOC2A, DPH6, DPM3, DPP6, DPYSL2, DRAXIN, DRC8, DSG2, DSG3,
DSP, DST, DSTN, DTNA, DUOX2, DUSP19, DUSP26, DUSP28, DUSP3, DYDC1, DYNC1I1, DYNC2LI1, DYNLRB1, DYNLT1, DYNLT3, DZANK1, DZIP3, E2F2, E2F3P2, EAF1, EDARADD, EDIL3, EDN3, EEF1A1P8, EEF1A1P9,
EFCAB11, EFCAB12, EFCAB6, EFHC1, EFNA5, EGFEM1P, EGR1, EGR4, EHF, EIF1AD, EIF2B2, EIF3EP2, EIF4A2, EIF4E, EIF4EP2, EIF5AL1, ELAPOR1, ELAVL4, ELF3, ELL2, ELOCP33, ELP4, EMC10, EML5, EML6,
EMP2, ENAM, ENPP1, ENPP2, ENPP5, ENTPD3, EPB41L3, EPB41L4A, EPB41L4B, EPCAM, EPHA10, EPHX2, EPM2AIP1, ERICH5, ERLEC1, ERLN, ERN2, ERO1A, ERO1B, ERP29, ESRP1, ESRRG, ESYT3, ETFBKMT, ETFDH,
ETNK1, ETV1, EVI5, EXD1, EXOSC6, EXPH5, EYA3, EYS, EZR, F10, F2RL3, FAAH2, FAAP24, FAM110D, FAM114A1, FAM131C, FAM135A, FAM153B, FAM153CP, FAM161A, FAM167A, FAM171B, FAM174B, FAM177A1, FAM221A,
FAM221B, FAM222A, FAM227A, FAM228B, FAM3B, FAM47E, FAM74A4, FAM76A, FAM9B, FAM9C, FAP, FAR2P1, FAR2P2, FAR2P3, FAXC, FBLIM1, FBXL16, FBXL18, FBXO15, FBXO27, FBXO36, FBXO48, FCAR, FCRL2, FER1L4,
FER1L5, FEV, FFAR1, FFAR2, FFAR4, FGD4, FGF12, FGF13, FGF14, FGF23, FGFR1, FICD, FITM2, FKBP2, FKBP9, FKBP9P1, FLCN, FLRT2, FMN2, FNBP1L, FNDC3A, FNIP1, FOS, FOSB, FOXA2,
FOXL2NB, FOXP1, FOXP2, FRG1HP, FRG1JP, FRG2, FRK, FRMPD3, FRRS1L, FSIP2, FSTL5, FTL, FTLP2, FTLP3, FTLP6, FTO, FUT1, FUT2, FUT6, FUT8, FXYD2, FXYD3, FXYD6, FXYD6-FXYD2, FZD3,
G6PC2, GABARAP, GABARAPL2, GABPB1, GABRB3, GAD2, GALR1, GAN, GAPDHP72, GAS2, GATAD1, GBP1P1, GC, GCG, GCGR, GCH1, GCK, GCLM, GCNT1, GCNT3, GCNT4, GDA, GDF5-AS1, GDF9, GDPD4,
GDPGP1, GEMIN6, GFOD2, GFPT1, GGT6, GHR, GHSR, GIPR, GJD2, GK5, GLB1L3, GLP1R, GLRA1, GLRA3, GLS, GNAI1, GNAO1, GNAS, GNAZ, GNB5, GNE, GNG12, GNG4, GNRHR2, GOLGA2,
GOLGA4, GOLIM4, GOLM2, GOLT1A, GOSR1, GP2, GPALPP1, GPR119, GPR142, GPR148, GPR155, GPR157, GPR82, GPR83, GPRASP1, GPX2, GPX3, GRAMD4P3, GREB1, GREM1, GRHL1, GRIA2, GRIA3, GRIK2, GRM4,
GRM6, GRSF1, GSDMA, GSG1, GSR, GSTA1, GSTA2, GSTA4, GSTM3, GSTO2, GSTT1, GSTT4, GSTZ1, GTF2H2, GTF2H5, GTF2IP11, GTF2IP7, GTF2IRD1, GTF2IRD2, GTF2IRD2P1, GUCY1B1, GUSBP2, GUSBP3, GYG2P1, H1-4,
H2BC15, H2BC26, H4C15, H4C3, HACD3, HADHAP1, HAMP, HAO1, HAP1, HCAR1, HELB, HEPACAM, HEPACAM2, HERC2P5, HERC2P8, HERPUD1, HES2, HEXA, HGD, HIF3A, HIGD1A, HINFP, HLA-V, HLTF, HMGB1P39,
HMGB1P8, HMGCL, HMGCLL1, HMGN1P10, HMGN3, HNF1A, HNF1B, HNF4A, HNRNPA1P54, HOGA1, HOMER2, HOOK1, HOOK2, HPN, HRH4, HS3ST1, HS6ST3, HSBP1, HSD17B12, HSD17B13, HSD17B14, HSD17B2, HSP90AA2P, HSP90AB2P, HSP90AB3P,
HSPA4L, HSPE1P10, HTN1, HTN3, HTR1F, HYAL4, HYKK, HYPK, IAH1, IAPP, IARS2P1, ICA1, ICA1L, ID4, IDO2, IDS, IER3IP1, IFI27L2, IFI6, IFT22, IFT38, IGF1R, IGSF1, IHO1, IKZF3,
IL20RA, IL23R, IMMP1L, INA, INGX, INMT, INO80C, INPP5B, INS, INS-IGF2, INSM1, INSR, INTU, IQANK1, IRAK1BP1, IRF2BP2, IRF2BPL, IRF6, IRGQ, IRX2, ISL1, ITGB1, ITGB8, ITM2B, IYD,
IZUMO1, IZUMO2, JAKMIP2, JKAMP, JSRP1, KBTBD12, KCNA5, KCNA7, KCNB1, KCNB2, KCNC2, KCNC4, KCND3, KCNE4, KCNG4, KCNH2, KCNH6, KCNJ11, KCNJ15, KCNJ2, KCNJ3, KCNJ6, KCNK1, KCNK16, KCNK17,
KCNK3, KCNK6, KCNMA1, KCNMB2, KCNV1, KCP, KCTD19, KDF1, KIAA0319, KIAA0586, KIAA1210, KIAA1328, KIAA1958, KIF12, KIF1A, KIF21A, KIF3A, KIF3B, KIF5A, KIF5C, KIF6, KIN, KIR3DX1, KIRREL3, KL,
KLB, KLC3, KLF2P2, KLF2P4, KLHL33, KLHL41, KLHL42, KLK10, KLK11, KLLN, KLRD1, KLRG1, KPNA5, KPNA6, KRT15, KRT222, KRT42P, KRT8, KRTAP9-6, KRTCAP2, KSR2, KYNU, L2HGDH, LAMC2, LAMP2,
LAMTOR5, LCLAT1, LCMT2, LCTL, LDHAL6CP, LDHBP1, LDLR, LDLRAD1, LETM2, LGALS3BP, LGI1, LGMN, LGMNP1, LGSN, LHFPL5, LIMCH1, LIN52, LIN7C, LIPG, LIPH, LLGL2, LMAN1, LMBRD1, LMO1, LMO3,
LNPK, LONP2, LONRF2, LOXL4, LPAR4, LPIN3, LPP, LRATD1, LRG1, LRIG2, LRMDA, LRP11, LRRC10B, LRRC2, LRRC36, LRRC37A14P, LRRC37A5P, LRRC37A7P, LRRC49, LRRC57, LRRC69, LRRC74B, LRRC74BNL, LRRD1, LRRN4CL,
LRTM1, LRTOMT, LSM12, LSM3, LTBR, LYPD4, LYPD5, LYRM2, LYRM7, LYSMD1, MAB21L3, MACC1, MACROD2, MAFB, MAFF, MAGEA10, MAGED1, MAGI2, MAL2, MAMDC4, MAN1A1, MAN1C1, MANSC1, MAP1B, MAP2,
MAP3K13, MAP3K15, MAP3K9, MAP6, MAP7, MAP7D2, MAP9, MAPK10, MAPK13, MAPK1IP1L, MAPK8IP2, MAPT, MARCHF6, MARCKS, MARCKSL1P2, MARK1, MARVELD2, MARVELD3, MAS1, MAST1, MAST3, MAST4, MAT1A, MBD5, MBNL2,
MBOAT4, MCF2L, MCF2L2, MCMDC2, MCOLN3, MDM4, MDS2, MEAF6, MED15P9, MEIOC, MEIS1, MEIS2, METTL2B, METTL5, METTL8, MGAT4A, MGAT4C, MIA2, MICOS10, MIER1, MIGA1, MINAR2, MIPOL1, MISP, MIXL1,
MKRN9P, MLANA, MLIP, MLXIPL, MMACHC, MNX1, MOB1B, MOBP, MOCS3, MOGAT3, MOK, MORC4, MORF4L1, MORN3, MPC2, MPHOSPH6, MPLKIP, MPV17, MPV17L, MR1, MRAP2, MRC1, MRLN, MRO, MRPL33,
MRPL42, MRPL48, MRPL57, MRPS17, MRPS17P1, MRPS23, MRPS33, MRPS36P1, MS4A10, MS4A8, MSANTD1, MSI1, MSR1, MT-ATP6, MT-CO2, MT-CYB, MT-ND2, MT-ND4, MT-ND6, MT1F, MT1X, MTATP6P1, MTATP6P2, MTCO1P12, MTCO1P14,
MTCO1P15, MTCO1P2, MTCO1P22, MTCO1P24, MTCO1P25, MTCO1P40, MTCO1P53, MTCO2P12, MTCO2P22, MTCO3P12, MTCO3P22, MTCYBP18, MTFMT, MTHFD2P1, MTLN, MTMR7, MTND1P23, MTND2P12, MTND2P28, MTND4P12, MTND4P24, MTND4P30, MTND4P35, MTND5P11, MTO1,
MTPAP, MTRNR2L1, MTRNR2L10, MTRNR2L11, MTRNR2L12, MTRNR2L13, MTRNR2L3, MTRNR2L4, MTRNR2L6, MTRNR2L7, MTRNR2L8, MTSS1, MTUS2, MUC13, MXRA7, MYCBP2, MYCBPAP, MYEF2, MYH10, MYH14, MYL10, MYLK3, MYO15A, MYO1B, MYO1D,
MYO3A, MYO5C, MYO6, MYT1L, MZT2A, MZT2B, N4BP2L2, NAA20, NAA38, NAALADL2, NACA4P, NALCN, NANOG, NANOGP1, NANOS1, NAP1L6P, NAPG, NAT16, NAV1, NBDY, NBEA, NBEAL1, NCALD, NCKAP1, NCMAP,
NDE1P2, NDUFA1, NDUFA13, NDUFA3, NDUFA5, NDUFA7, NDUFB1, NDUFB10P2, NDUFB2, NDUFB3, NDUFB4, NDUFB6, NDUFB8, NDUFB9, NDUFC1, NDUFC2, NDUFC2-KCTD14, NDUFS5P1, NDUFV2, NDUFV2P1, NDUFV3, NEBL, NECTIN4, NEK1, NEK5,
NEU1, NEURL1, NEURL3, NEUROD1, NEUROD2, NFASC, NFIC, NIBAN3, NICN1, NIM1K, NKAP, NKX2-2, NKX6-1, NLRP12, NLRP8, NME5, NME7, NMNAT1, NMNAT2, NOCT, NOL3, NOL4, NOS2P3, NOVA1, NOVA2,
NPAP1P2, NPAS2, NPAS4, NPC1L1, NPC2, NPDC1, NPFFR1, NPHP1, NPHP3, NPHS1, NPNT, NPTN, NPTX2, NPTXR, NPY, NR0B1, NR0B2, NR1I3, NR4A1, NR5A2, NRCAM, NRDE2, NRXN1, NSRP1, NT5DC3,
NTNG1, NUBPL, NUCB2, NUDT3, NUDT4, NUDT9, NUGGC, NUP155, NUPR1, NUPR2, NWD1, NXNL2, NYAP2, OCIAD2, OCLN, ODF2L, OGDHL, OLA1P2, OLA1P3, ONECUT3, OPA3, OPHN1, OPRD1, OR13I1P, OR4A14P,
OR7D2, OR7E94P, ORC4, ORC6, ORMDL2, OSTM1, OTOGL, OTUD6A, OTUD7B, P2RX4, P2RX5-TAX1BP3, P3H4, P4HA2, P4HTM, PAAF1, PACRGL, PAFAH1B2, PAK3, PAK6, PALLD, PAPOLA, PAPPA2, PAPSS2, PAQR7, PARD6B,
PARM1, PARVB, PATE2, PATJ, PAX6, PBLD, PBOV1, PCBD1, PCBD2, PCDH11X, PCDH11Y, PCDH17, PCDHA10, PCDHA13, PCDHA4, PCDHA5, PCDHA9, PCDHB1, PCDHB11, PCDHB13, PCDHB4, PCDHB9, PCDHGA10, PCDHGA6, PCDHGA8,
PCLO, PCMTD1, PCP4, PCSK1, PCSK1N, PCSK2, PCYOX1, PDCD4, PDCD6IPP2, PDE11A, PDE3B, PDE4C, PDE4DIP, PDE6A, PDE6B, PDE8B, PDGFA, PDILT, PDK4, PDLIM5, PDS5B, PDX1, PDXDC2P, PDZD2, PDZD7,
PDZD8, PDZK1, PEBP1P1, PEG10, PEG3, PEMT, PER2, PERP, PET100, PFKFB2, PFN2, PGBD4, PGBD5, PGM3, PGM5P2, PGR, PGRMC2, PHACTR2, PHC3, PHKG1, PHLDB2, PHPT1, PHTF2, PHYHD1, PIAS2,
PIF1, PIGBOS1, PIGK, PIGP, PIGR, PINLYP, PIPOX, PJA2, PKD1L2, PKIB, PKP2, PLA1A, PLA2G12A, PLA2G1B, PLA2G4C, PLA2G4D, PLAAT3, PLAG1, PLCB4, PLCE1, PLCXD2, PLCXD3, PLEKHA1, PLEKHA3, PLEKHA6,
PLEKHD1, PLEKHH2, PLIN5, PLK2, PLOD2, PLP2, PLPP2, PLPP5, PLPPR1, PLS1, PLXDC1, PMCHL1, PMCHL2, PMM2, PNLIP, PNLIPP1, PNLIPRP1, PNLIPRP2, PNMA2, PNMA8A, PNPO, POLN, POLR2D, POLR2K, POMT2,
PON3, POPDC1, POU2AF3, POU2F3, POU5F2, POU6F2, PPA1, PPIL6, PPL, PPM1K, PPP1CB, PPP1R14C, PPP1R1A, PPP1R36, PPP1R9A, PPP2R5C, PPP3CA, PPP5D1P, PPY, PPY2P, PRDX2, PRDX3, PRDX4, PRDX5, PRELID3B,
PREPL, PRICKLE4, PRKAR1A, PRKN, PRLHR, PRND, PROM2, PROX1, PRR19, PRR27, PRR34, PRRG3, PRRG4, PRSS1, PRSS2, PRSS27, PRSS3, PRSS3P2, PRUNE2, PRXL2A, PRXL2C, PSMB5, PSMB6, PSMD10P2, PSMD12,
PSPH, PSPN, PTCHD1, PTEN, PTGES3L, PTGR1, PTGR2, PTGR3, PTK2, PTK6, PTPN3, PTPRF, PTPRN, PTPRN2, PTPRT, PTS, PURA, PUS7L, PXMP4, QDPR, QPCT, R3HDM2, RAB11A, RAB11FIP1, RAB12,
RAB17, RAB21, RAB22A, RAB25, RAB26, RAB27A, RAB29, RAB2A, RAB33B, RAB36, RAB3B, RAB3C, RAB3D, RAB3GAP2, RAB3IP, RAD51C, RAD51D, RAI2, RAP1GAP, RAP1GAP2, RAP2B, RAPGEF4, RASD1, RASEF, RASGEF1B,
RASGRF1, RASGRP3, RASSF6, RASSF9, RBBP5, RBFOX3, RBM22P2, RBM47, RBX1, RCAN2, RCAN3, RDH11, RDH13, REEP3, REEP5, REG1A, REG1B, REG3A, REG3G, REPS2, REV3L, REXO1L1P, RFX6, RGL3, RGN,
RGPD5, RGPD6, RGS16, RGS17, RGS22, RGS4, RGS7, RGS9, RHBDD2, RHBDL2, RHBG, RHD, RHOBTB3, RHOXF2, RHOXF2B, RIC3, RIIAD1, RILPL1, RIMBP2, RIMKLA, RIMS2, RIN2, RINL, RIPPLY2, RIPPLY3,
RNASE4, RNASEK, RNF128, RNF150, RNF152, RNF157, RNF207, RNF222, RNF223, RNF7, RNFT2, RO60, ROBO2, ROMO1, RP1L1, RPAIN, RPAP2, RPGRIP1L, RPH3AL, RPL12P38, RPL15P18, RPL21, RPL21P129, RPL21P135, RPL21P18,
RPL21P33, RPL21P7, RPL3P2, RPL3P7, RPLP0P2, RPS11P7, RPS20P22, RPS2P45, RPS6KA3, RPS6KA5, RPS6KA6, RPS6P20, RPSAP33, RPSAP48, RRAGD, RSPH1, RSPH10B, RSPH10B2, RSPH14, RSPH3, RSRC1, RTBDN, RTN1, RTN4, RUFY3,
RUNDC3A, RUNX1T1, RWDD2B, SACK1F, SAMD11, SAMD12, SAMD5, SANBR, SAR1A, SAR1B, SARS1, SCAI, SCAMP1, SCAMP5, SCAPER, SCARB2, SCD, SCD5, SCFD1, SCG2, SCG3, SCG5, SCGB2A1, SCGN, SCIMP,
SCIN, SCLY, SCN11A, SCN3B, SCNN1A, SCOC, SCP2, SCRG1, SCYL3, SDC2, SDCCAG8, SDHAF4, SDHCP4, SDK1, SDR42E1, SEC11C, SEC14L4, SEC14L6, SEC22B, SEC24D, SEC31A, SEC61B, SEC62, SELENOK, SELENOT,
SEMA3E, SEMA5A, SEMA6B, SEPTIN14, SERF1A, SERF1B, SERINC1, SERPINA1, SERPINA10, SERPINA3, SERPINA6, SERPINI1, SERTAD4BP, SERTM1, SEZ6, SEZ6L, SEZ6L2, SFT2D2, SFT2D3, SFXN1, SFXN2, SGCB, SGCE, SGK3, SGMS2,
SGSM1, SH2D3A, SH3BGRL2, SH3GL2, SH3YL1, SHH, SHISA2, SHISA9, SHISAL2A, SHISAL2B, SHOX, SHTN1, SIGLEC11, SIL1, SIM1, SINHCAFP3, SIPA1L3, SIX3, SKA1, SKIC3, SKIL, SKP1, SLC12A8, SLC13A5, SLC15A1,
SLC16A10, SLC16A12, SLC16A9, SLC17A5, SLC19A3, SLC1A6, SLC22A11, SLC22A17, SLC22A9, SLC24A2, SLC24A4, SLC25A16, SLC25A21, SLC25A33, SLC25A34, SLC25A4, SLC25A45, SLC25A48, SLC25A53, SLC26A4, SLC26A8, SLC27A5, SLC28A2, SLC29A4, SLC2A13,
SLC30A2, SLC30A4, SLC30A7, SLC30A8, SLC33A1, SLC34A2, SLC35A3, SLC35B1, SLC35E3, SLC35F3, SLC35F5, SLC35G2, SLC36A2, SLC36A3, SLC36A4, SLC38A4, SLC39A4, SLC39A9, SLC3A1, SLC41A2, SLC43A2, SLC44A4, SLC48A1, SLC4A10, SLC4A8,
SLC50A1, SLC51A, SLC52A1, SLC5A1, SLC5A5, SLC60A2, SLC60A2P1, SLC6A17, SLC6A4, SLC7A14, SLC7A2, SLC7A8, SLC9A4, SLC9A7, SLC9D1, SLCO1A2, SLFN12L, SLIRP, SLITRK5, SMAD9, SMAGP, SMARCA1, SMARCA2, SMDT1, SMIM11B,
SMIM14, SMIM22, SMIM24, SMIM26, SMIM30, SMIM31, SMIM7, SMOC1, SMPD1, SMPDL3A, SNAP25, SNAP91, SNRNP35, SNRPG, SNRPN, SNTG1, SNX14, SNX22, SNX29, SOAT1, SORBS2, SOWAHA, SOX6, SPACA6, SPACA7,
SPACA9, SPAG16, SPATA17, SPATA31A7, SPATA4, SPATA6L, SPATS2, SPATS2L, SPC25, SPCS1, SPCS2, SPCS2P4, SPIB, SPINK1, SPINK4, SPINK9, SPINT1, SPINT2, SPIRE2, SPOCK3, SPRYD3, SPRYD4, SPRYD7, SPTSSB, SRD5A1,
SREK1IP1, SRGAP1, SRGAP3, SRP19, SRP9, SRPRB, SRSF6, SSBP2, SSR1, SSR4, SST, SSTR1, SSTR2, SSTR3, SSX2IP, ST18, ST8SIA1, ST8SIA3, ST8SIA5, STAC2, STAP2, STEAP2, STK3, STMN2, STMND1,
STPG1, STRA6, STRC, STRN3, STT3A, STX1A, STXBP1, STXBP4, STXBP5, STXBP5L, SUGT1, SULT1B1, SULT2A1, SUMF2, SUSD4, SUZ12P1, SVIP, SVOP, SYAP1, SYDE2, SYNE4, SYNGR4, SYNJ2, SYNJ2BP, SYNJ2BP-COX16,
SYNPO2L, SYP, SYT11, SYT12, SYT13, SYT14, SYT16, SYT17, SYT4, SYT5, SYT7, TACC2, TAF1L, TAF8, TAPBP, TATDN1, TATDN3, TBC1D24, TBC1D32, TBC1D8B, TBCA, TBL1XR1, TBR1, TBXA2R, TCAF2,
TCEAL2, TCEAL3, TCEAL4, TCEAL5, TCEAL8, TCEAL9, TCERG1L, TCF23, TCP11X1, TCP11X2, TCTN1, TCTN2, TDRD12, TECR, TECRP1, TENT5A, TENT5C, TERB1, TFAP4, TFF3, THAP5, THAP6, THOC2, THRAP3, THUMPD1,
TIAL1, TIMP1, TINCR, TIPE1, TIPE3, TJP1, TLCD2, TLK1, TM2D1, TM2D3, TM4SF4, TMBIM4, TMBIM6, TMC2, TMC4, TMC5, TMC7, TMCO1, TMED10, TMED3, TMED4, TMED6, TMED7, TMED8, TMEM105,
TMEM106B, TMEM116, TMEM130, TMEM145, TMEM14A, TMEM150C, TMEM17, TMEM176A, TMEM176B, TMEM178B, TMEM179, TMEM191C, TMEM192, TMEM196, TMEM208, TMEM209, TMEM212, TMEM213, TMEM231, TMEM236, TMEM239, TMEM258, TMEM263, TMEM266, TMEM33,
TMEM37, TMEM40, TMEM41B, TMEM45A, TMEM45B, TMEM52B, TMEM59, TMEM60, TMEM61, TMEM67, TMEM68, TMEM78, TMEM9, TMOD1, TMPRSS11BNL, TMPRSS4, TMX4, TNFRSF21, TNFRSF9, TNFSF13B, TNNT2, TNRC6B, TOB1, TOGARAM2, TOM1L1,
TOR1AIP2, TOX3, TPD52, TPH1, TPMT, TPPP3, TRA2A, TRAPPC2, TRAPPC4, TRIM16L, TRIM2, TRIM72, TRIM73, TRIP11, TRIQK, TRMT10B, TRMT112, TRMT9B, TRPM3, TRPM4, TRPM7, TRPM8, TSGA13, TSLIG1, TSLIG3C,
TSNAX, TSPAN1, TSPAN10, TSPAN2, TSPAN31, TSPAN7, TSPYL1, TSPYL5, TSTD1, TTBK2, TTC22, TTC3, TTC39A, TTC39B, TTC7B, TTC8, TTLL7, TTLL9, TTR, TUBA4A, TUBGCP4, TUFT1, TULP4, TUSC3, TVP23B,
TVP23C, TYW5, UBBP4, UBE2B, UBE2D4, UBE2Q2P1, UBE2QL1, UBE2W, UBTFL11, UBXN4, UCHL1, UCN3, UEVLD, UGDH, UGGT2, UGT1A1, UGT2B15, UGT8, UNC13A, UNC13C, UNC45B, UNC79, UNC80, UNGP1, UPB1,
UPK1B, UQCC2, UQCC5, UQCR11, UQCRB, UQCRHL, UQCRQ, USH1C, USHBP1, USP2, USP27X, USP41P, USP6NL, USP9YP3, VEGFA, VENTX, VENTXP4, VGF, VIL1, VKORC1, VLDLR, VPS13C, VPS37A, VPS41, VPS53,
VSIG1, VSTM4, VWA1, VWA5A, VWA5B1, VWA5B2, VWA7, VWDE, WASHC3, WBP2NL, WDPCP, WDR17, WDR31, WDR97, WFDC1, WFDC8, WFS1, WHAMM, WIPF3, WNK3, WNK4, WNT4, WNT9B, WSB1, WSB2,
WSCD2, WTAP, WTIP, WWC1, WWTR1, XIAP, XKR4, XKR5, XKR9, XPNPEP3, XRCC2, YIPF6, YWHAE, YWHAQP5, ZBED11, ZBTB20, ZBTB25, ZBTB3, ZBTB43, ZBTB8A, ZBTB8B, ZC3H12B, ZC3H6, ZC3H8, ZCWPW2,
ZDBF2, ZDHHC15, ZDHHC2, ZDHHC24, ZDHHC8BP, ZFP14, ZIK1P1, ZIM3, ZKSCAN1, ZKSCAN3, ZNF169, ZNF19, ZNF204P, ZNF208, ZNF225, ZNF23, ZNF252P, ZNF253, ZNF26, ZNF264, ZNF268, ZNF273, ZNF280B, ZNF283, ZNF284,
ZNF285, ZNF302, ZNF320, ZNF321P, ZNF331, ZNF333, ZNF345, ZNF347, ZNF37A, ZNF382, ZNF383, ZNF385C, ZNF396, ZNF419, ZNF426, ZNF429, ZNF430, ZNF431, ZNF442, ZNF462, ZNF471, ZNF483, ZNF490, ZNF492, ZNF500,
ZNF506, ZNF516, ZNF527, ZNF554, ZNF556, ZNF557, ZNF562, ZNF566, ZNF568, ZNF570, ZNF583, ZNF585B, ZNF587, ZNF595, ZNF596, ZNF599, ZNF605, ZNF620, ZNF626, ZNF66, ZNF660, ZNF662, ZNF665, ZNF667, ZNF674,
ZNF677, ZNF681, ZNF684, ZNF688, ZNF7, ZNF70, ZNF713, ZNF714, ZNF716, ZNF724, ZNF726, ZNF729, ZNF765, ZNF766, ZNF774, ZNF785, ZNF791, ZNF793, ZNF8, ZNF814, ZNF826P, ZNF829, ZNF835, ZNF843, ZNF844,
ZNF850, ZNF891, ZNF90, ZNF90P3, ZNF91, ZNF969P, ZNF99, ZNG1A, ZNG1B, ZNG1C, ZNG1E, ZPLD1, ZSCAN30, ZSCAN4, ZSWIM1, ZSWIM7

Set: PANCREATIC ISLET
